L-cysteine desulfurase complex
Caenorhabditis elegans, Gene Ontology annotations

A protein complex capable of cysteine desulfurase activity decomposing L-cysteine to L-alanine and sulfur. It belongs to a ubiquitous family of pyridoxal 5-phosphate (PLP)-dependent enzymes.

Identifier: GO:1990221
Parent terms: is a sulfurtransferase complex
Child terms with annotated genes: mitochondrial [2Fe-2S] assembly complex (1)
Aspect: cellular component
Evidence codes: IBA biological aspect of ancestor

Genes annotated directly (1):
- F53G2.12 (Complex 1 LYR protein domain-containing protein;Complex1_LYR_dom domain-containing protein): part of, IBA

Further genes annotated to more specific terms (1):
nfs-1
